extracellular matrix
Aspergillus nidulans FGSC A4, Gene Ontology annotations

A structure lying external to one or more cells, which provides structural support, biochemical or biomechanical cues for cells or tissues.

Identifier: GO:0031012
Synonyms: proteinaceous extracellular matrix
Parent terms: is a external encapsulating structure
Aspect: cellular component
Evidence codes: IEA electronic annotation

Genes annotated directly (2):
- ANIA_07619 (protein calA): located in, IEA
- cetA: located in, IEA
